microRNA set: Mybl1
Species: Mus musculus
Database: miEAA, TransmiR Transcription factors precursor

microRNAs (60):
mmu-mir-3618, mmu-mir-1967, mmu-mir-449a, mmu-mir-7026, mmu-mir-6546, mmu-mir-701, mmu-mir-34c, mmu-mir-7073, mmu-mir-449b, mmu-mir-1306, mmu-mir-7659, mmu-mir-1930, mmu-mir-3473d, mmu-mir-6898, mmu-mir-693, mmu-mir-16-2, mmu-mir-6960, mmu-mir-425, mmu-mir-3097, mmu-mir-7214, mmu-mir-7216, mmu-mir-207, mmu-mir-7237, mmu-mir-6236, mmu-mir-7687,
mmu-mir-6537, mmu-mir-101c, mmu-mir-1892, mmu-mir-5125, mmu-mir-12192, mmu-mir-6935, mmu-mir-7234, mmu-mir-7036a, mmu-mir-7049, mmu-mir-6967-2, mmu-mir-1192, mmu-mir-6911, mmu-mir-34b, mmu-mir-1970c, mmu-mir-6948, mmu-mir-7065, mmu-mir-3079, mmu-mir-3064, mmu-mir-7647, mmu-mir-3058, mmu-mir-191, mmu-mir-3098, mmu-mir-1946b, mmu-mir-15b, mmu-mir-5618,
mmu-mir-7242, mmu-mir-12186, mmu-mir-7663, mmu-mir-6933, mmu-mir-7223, mmu-mir-7033, mmu-mir-7006, mmu-mir-449c, mmu-mir-7230, mmu-mir-151
